Organism: Drosophila melanogaster
Source: Gene Ontology annotations
Aspect: biological process
Evidence codes: IEA electronic annotation

Genes annotated directly (1):
- Dera (Deoxyribose-phosphate aldolase): involved in, IEA

GO term: deoxyribonucleotide catabolic process
The chemical reactions and pathways resulting in the breakdown of a deoxyribonucleotide, a compound consisting of deoxyribonucleoside (a base linked to a deoxyribose sugar) esterified with a phosphate group at either the 3' or 5'-hydroxyl group of the sugar.
Identifier: GO:0009264
Synonyms: deoxyribonucleotide breakdown; deoxyribonucleotide catabolism; deoxyribonucleotide degradation
Parent terms: is a catabolic process; is a deoxyribonucleotide metabolic process
